Organism: Homo sapiens
Source: ENCORI (starBase), predicted sites supported by Argonaute CLIP-seq

Targets (987):
ZBTB18, SLC44A2, HELZ, XPO4, AMPH, MKLN1, ARL5B, SH2B3, HBEGF, PUM1, RFC1, NAPB, RBBP4, USP9X, MZT1, XIAP, CTDSPL2, RAB8A, NPPA, DAPK1, OAZ2, PAIP2, INTS6, LIN28B, MTDH,
SLC2A3, OCIAD1, SLC46A1, ULK1, TNFSF9, USP3, ZNF264, RRP1B, TIMP3, RBM12B, KPNA6, FAM76B, YTHDF3, IP6K1, NUFIP2, STEAP2, MLEC, DDX20, TBC1D5, TNS3, LYPLA1, DDI2, CDC73, DYNLRB1, EGR1,
LSM14B, AIMP2, RAB3D, ARHGAP5, SLC9D1, LMO3, CDK16, JAG2, WIZ, ZSCAN25, CD99L2, ETF1, MDN1, AP3D1, TMEM50A, CBX4, HSP90AB1, PDP2, CABLES1, TPR, TSPAN9, TSC22D1, TMEM60, PANK2, TRMT61A,
STRN3, MPRIP, ARMC1, MAN1A2, CCNG2, S1PR1, MYO6, TNKS, CSNK1G3, GRIA2, DHX57, GIT1, NUCKS1, LSG1, CIRBP, NOL11, TGFBR3, MAPRE1, MAPK9, SOX4, SMURF1, CDC42SE1, MIER3, NLK, AEN,
F11R, SPINK6, DOCK4, PRELID3B, ZFHX4, AKAP11, AL355312.5, MEF2D, CYFIP2, CTNND1, ERBB3, METTL9, PDXP, ZNF664, AL138752.2, SMAD5, MICAL2, CAMSAP2, GTF3C4, TRIM2, PRKD3, FAR1, GOSR1, ANTXR1, CD44,
RRP15, PDK4, AGFG1, LEPROTL1, INSIG2, FGF2, MSANTD4, TXNDC5, GDI2, PDLIM3, IER3IP1, FNDC3B, FAM107B, EMILIN2, COPRS, SMAD2, UBE2W, KIF11, TP53INP2, SPATA2, STARD7, TSNAX, GNPDA1, CIAO2A, KCTD10,
FADS1, TUBD1, ZNF621, RAB22A, PPP1CB, RAD21, PIK3C2B, SLC25A23, SEL1L, TATDN3, GMCL1, PNRC2, SESN3, GOLGA8B, B4GALT1, EIF2A, FAM8A1, AAK1, FBN1, WDR37, ABI3BP, ACADM, GCA, PRAG1, RILPL2,
DYNC1LI2, NEGR1, SLC1A4, AC004593.2, KLF3, NRCAM, TMEM250, KLHL5, MTR, USP22, KDM4A, TOMM5, PPM1H, SNX30, CYBRD1, NFIB, MCL1, GPCPD1, SWAP70, ZNF624, CCNG1, YAP1, MRFAP1L1, EIF5, SLC4A4,
RAB3C, PTGS2, SAMSN1, PDE3A, COL1A2, EEF2K, SLC25A1, NYNRIN, B4GALT6, SMG7, UBE2V2, ALDH1A1, HECA, PEAK1, KLHL24, CNST, ARID2, CDC25A, SEC62, ATRNL1, DDN, MMD, EID1, TSPYL1, GALNT1,
SOS2, MEX3A, MTFP1, ZMAT2, BEX3, MTCH2, NEBL, COPS2, UBE2R2, ZNF350, CNOT6L, ANXA7, PAN3, CRTC3, MIB1, SLC44A1, ZCCHC24, SPTY2D1, DDX47, SEC16A, CARM1, TRIAP1, ERMN, AGPS, AC005520.1,
GOLPH3, CPOX, CXCL5, ZNF410, POC1B-GALNT4, AC009879.3, OTUD4, PPP4R3A, RECK, AC004832.3, SLC16A10, DPY19L4, TULP4, CMTM4, MRPS35, PPP1R9A, IDS, RESF1, NR1D2, MYO5A, KCNC2, TRIM5, GAD2, TENT5A, COL2A1,
ARL2BP, PJA1, RBAK, ITGA3, STK38, PPP1R12A, FKBP5, SLC6A6, TRPS1, OSBPL8, CD109, CSRNP3, RFFL, EPAS1, VAPB, TSC22D2, ZNF22, FNBP1L, APBB2, YOD1, SERINC3, PRDM1, AGFG2, NAP1L3, WDFY3,
KREMEN1, ELF4, DUSP6, ARL10, PEG3, GBP3, JUN, DCP2, AL445685.3, DCAF12, LMAN1, TPM1, CERK, PTBP3, TBX3, WDR17, PSME3, ASXL2, LPL, MEAK7, FUT4, KPNA1, PLEKHA1, HTATIP2, TPPP,
ZBED4, DST, KLF6, CDH5, UQCC1, GATAD2B, GNA13, MAGED1, RAB3A, YEATS2, GSTA4, NACC2, ATP13A3, NUB1, EEIG1, UBQLN4, SCML1, STAT3, CAMK2N1, SUB1, ZNF644, EPDR1, NUDT11, HK1, SPTBN1,
ILF3, UBE2D3, CREBZF, SEC63, COL5A2, POLR1F, AC244197.3, TNRC6B, RAB5C, SLC25A29, PPP6R3, MYLIP, FAM168B, LIMA1, TACC1, ARB2A, PODXL, DDHD1, BEND4, BRWD1, RPN2, VMA21, ZDHHC7, HMGB1, FIGN,
PABIR2, ZFAND5, NCAM1, SESTD1, VGLL3, RBM4, MMP16, KLHL28, PRC1, REEP5, CAMK2D, SUCO, KLHL9, SACM1L, MAPK1IP1L, ARFGEF2, RACGAP1, WDR36, MAF, SSU72, CGGBP1, SEMA6D, DNAJC13, PAQR5, SLC2A1,
HIPK1, SLC39A10, DENND1A, FMR1, SUCLA2, GMFB, ABCA1, SCRN1, NLN, EEF1E1, NR3C1, RPL15, MAP4K4, VTI1A, MAPK1, RGL1, RNF138, FNIP1, DIP2B, PRXL2A, FRS2, ZNF195, ITGA2, SPATS2L, IGF2BP2,
DPY19L1, PTGIS, ITPRIPL2, MASP1, COPA, SEMA6B, KMT2A, TMEM127, MTHFD2, URM1, SIRT1, E2F7, RPRD1A, GNA11, HNRNPK, MAP1LC3B, TMEM182, JPT2, BTBD1, SS18L1, ZNF430, PDE4D, FSAF1, NRXN3, BCL9,
NIPA1, NETO2, ABHD17B, GRK3, CRIP2, OSMR, TP53I11, ALDH1A2, TBL1X, RBM8A, PGK1, SGTA, ATL1, HOXA10, ASB13, SLC18B1, HNRNPH1, TVP23B, PRICKLE2, TFAP2A, UNKL, CRIPT, STK38L, CDC25B, KHDRBS1,
PREX1, SSH2, CHD7, CHAMP1, GTPBP1, THUMPD3, TRMT13, RPS6KB1, ATP5PF, SPOPL, BACH1, CHST3, TP53INP1, BLZF1, DUSP2, WDR26, DHTKD1, RC3H1, MIGA1, PLEKHB2, CTNND2, COL3A1, PKM, PRP4K, PDCD11,
KLHDC10, SEMA6A, PEG10, DCAF8, ASF1B, C4orf46, CACYBP, RASD1, SYPL1, PRKACB, BCLAF1, MAP2, PPFIA1, ARPP19, MAGT1, TNRC6A, SLC25A44, GPRC5A, LRP11, NAA50, RLIM, TPD52L2, ZIC1, UHMK1, NIN,
ZNHIT6, ELOVL5, DNAJB2, BLOC1S5-TXNDC5, EIF1, IL24, SRSF2, KCNAB1, CUL2, TMEM143, SLC2A13, VMP1, LIN7C, CALM1, TRIM23, SPTSSA, E2F3, UFL1, KCNC4, TMED10, AMIGO2, AGO4, DHX33, PPM1B, FAM91A1,
CDKN2B, TXNRD1, HSP90AA1, MATR3, CDC42BPB, SPTSSB, RAP2A, PPP1R15B, ZFYVE21, CEP55, ZNF592, NUDCD3, MAPKAPK5, CCNL1, ECHDC1, GMEB1, ASCC3, MYCBP2, EXOC5, NIP7, TNFRSF10B, NECAB1, H2AZ2, AIRIM, UBQLN2,
DBT, PHLDB1, SYNCRIP, SNX1, SEPHS1, CHP1, TSPAN14, LSS, PSMD10, UBE2J1, KCTD12, PPARA, HMBOX1, CDIPT, PAIP2B, SLU7, AC004687.2, COX7C, COPS8, EBAG9, IRS2, SFXN1, PCBP2, SETD5, URI1,
LRRC4, NUP50, GPR180, ACTN1, BPNT2, ESYT2, SLC1A5, ADAM19, NOTCH1, SH3BP5L, NUP58, TGS1, TRIM33, TGFBI, SLC43A3, PTPRG, ADCY9, CAPZA1, TMEM109, SEC31A, TMEM209, P4HA2, CCDC82, EPS8, TBL1XR1,
ZNF518A, YPEL5, TARDBP, NDNF, ANAPC5, NEDD8, ADM, UBN2, TBC1D9, ZCCHC14, IPO5, ZNF614, UBE2G1, SP1, MYO10, CTSB, WIPI2, ZFHX3, SPARC, SLC39A14, RNF125, PKP4, UCHL3, ARHGAP29, KCNJ2,
SUPT4H1, USP33, DCAF10, RIF1, DCTN4, SCRN3, PNISR, VPS35, BMPR2, RNF11, BIRC6, PDGFRL, AP001931.2, DTD2, VPS41, ZNF318, MED13L, RDH11, HSPA4, MCFD2, CPNE8, ANKRD13A, OPA3, EDIL3, PPP1R26,
ZNF627, SQSTM1, ZNF117, RHEBL1, TMEM106B, NT5E, ZNF304, ATP2B2, ERLIN2, PRRC2C, PPP3R1, SEMA4C, ARRDC4, NPTX1, DGCR8, RCAN2, KIAA0232, SCRG1, UQCR11, RGS16, PCDH19, CCNC, LCOR, USP24, POU2F1,
RASA1, SIX4, CDC50A, SLC30A7, SERBP1, EDF1, SLC33A1, SIN3A, CALCRL, LHFPL2, BPTF, RLIG1, OAS2, MTMR9, TXNIP, NCAPD3, SRGAP1, PRKCA, TXNL1, LIFR, DUSP4, CALM2, NR2F2, FAM81A, CEACAM6,
DEK, GALNT7, FOXO1, CHL1, ERO1B, NAP1L1, CEP43, ARSB, SOD2, FNDC3A, HUWE1, LDLR, TPM4, JCAD, MYEF2, QSER1, SRPK1, ANKLE2, MEF2C, DNAJB1, PPP1R3C, ANKRD50, MVB12A, FMNL3, ZXDB,
SH3GLB1, TGOLN2, USP42, FBXO7, CTBP1, SRGN, PPP1R14C, CALU, SLC38A2, TRUB1, PPM1F, LY75, PCGF3, STK35, ECE1, URGCP, CS, MFAP3, CHN2, REPS2, RABL3, ZKSCAN1, SCG5, RBM15B, INO80D,
QARS1, PHC3, PPM1E, UBE2D1, CLOCK, STX12, CEP20, SV2B, SMC1A, JAM3, CCDC144A, ZNF282, ENAH, TMBIM6, SYT1, NEK6, HACE1, FBXL5, ATP6V1C1, CTPS1, JAK1, PPP3CA, PDXK, C2CD5, PTGFRN,
RAB11A, RBX1, SLC20A1, FBXW7, STARD3NL, PARP1, GJC1, ADAMTS1, SEC23IP, PNRC1, ZDHHC17, CDC42SE2, ZC3H14, PPIF, NFKBIA, DENND5B, IRF2BP2, PLEKHA3, PRNP, ARHGAP19, ANKRD52, ZNF346, ITPKB, HIPK3, MED29,
ZNF326, PHB1, PCTP, TMEM222, SERTAD2, STS, CAPZA2, EFNB1, HEATR5B, USP48, NSUN4, GALNT4, PLCXD3, SVIL, LRRC58, DDX3X, NEDD4, FOXN2, ABI2, BTBD7, MKNK2, FGFR1OP2, CD164, DUSP3, PARP14,
AC098850.3, RAB6B, ZMAT3, SPATA13, PPP4R3B, PRKAG2, TMEM64, SERPINI1, ZNF202, TMEM167A, UBE2K, ABCC9, RICTOR, UNC50, CMTM6, CD46, DDX6, PLOD2, GID8, SMAD3, SRSF8, PARD6B, GINS1, APOLD1, SYNM,
SIKE1, CCNT1, TMEM50B, TDG, LONRF2, DCAF7, PHLDB2, STAT5B, AGRN, PCMTD2, SLC19A2, TSLIG3A, DSTYK, PIK3C3, RER1, PHF6, DCBLD2, FOXO3, XPO6, RNF111, HMGCR, ZNF91, NDUFS5, ITCH, RO60,
GABRG2, CFAP97, CORO1C, TOLLIP, MTUS1, NF2, PKIA, CANX, ARRDC3, GNB1, MSN, AFF4, MAL2, LAMP2, ARCN1, LONRF3, NUAK1, MAP9, SNAP23, RAB35, IL13RA1, REEP3, CHD1, TTN, TLL1,
FRY, NCAPG, GLI3, QKI, POLR2M, ZMIZ1, ICE1, ATP8B1, CRB2, C6orf62, ERMP1, ACTR2, MGAT4A, LPP, ZNF134, EIF3J, RNF213, RYBP, JMY, IFT88, ARFGEF1, ZNF770, VXN, Z83844.2, PLS3,
TXNDC12, ADAM10, LRIG3, LZTS3, STON1, MMP2, ZNF607, HAUS3, CCN2, LPGAT1, TGFBR1, SLC25A27, GPBP1L1, THAP6, SLC12A2, RAB40B, SLC38A1, PNKD, YME1L1, STAM2, VPS50, TRIM25, STOM, C14orf119, PPP2R1A,
GRPEL2, GALNT10, ADGRL4, PTAR1, SULF2, DPH2, SCCPDH, ZMYM2, EPHA2, ITM2B, HEG1, PRKAR1B

microRNA: hsa-miR-514a-3p
